Organism: Homo sapiens
Source: miEAA, GO Annotations indirect mature

microRNAs (26):
hsa-let-7b-5p, hsa-miR-1-3p, hsa-miR-125b-5p, hsa-miR-1291, hsa-miR-1323, hsa-miR-134-5p, hsa-miR-145-5p, hsa-miR-16-5p, hsa-miR-1825, hsa-miR-199a-5p, hsa-miR-199b-5p, hsa-miR-224-5p, hsa-miR-23b-3p, hsa-miR-3180-5p, hsa-miR-339-5p, hsa-miR-345-5p, hsa-miR-361-3p, hsa-miR-5195-3p, hsa-miR-520d-5p, hsa-miR-524-5p, hsa-miR-548o-3p, hsa-miR-5582-3p, hsa-miR-615-3p, hsa-miR-7-5p, hsa-miR-9-5p,
hsa-miR-98-5p

microRNA set: sphingolipid translocation (GO:0099039)
